Organism: Homo sapiens
Source: Enrichr library DisGeNET
Set type: genes associated with a disease
Resource: https://www.disgenet.org

Genes (15):
- AHR (aryl hydrocarbon receptor)
- AKT1 (AKT serine/threonine kinase 1)
- ALK (ALK receptor tyrosine kinase)
- CCDC6 (coiled-coil domain containing 6)
- F9 (coagulation factor IX)
- GNAS (GNAS complex locus)
- KRAS (KRas proto-oncogene, GTPase)
- MLH1 (mutL homolog 1)
- MUC2 (mucin 2, oligomeric mucus/gel-forming)
- PTCH1 (patched 1)
- RET (ret proto-oncogene)
- RNF43 (ring finger protein 43)
- SERPINF1 (serpin family F member 1)
- TAS2R38 (taste 2 receptor member 38)
- TP53 (tumor protein p53)

Set: Papillary neoplasm
